GO term: postsynaptic specialization
Species: Drosophila melanogaster
Database: Gene Ontology annotations
Description: A network of proteins within and adjacent to the postsynaptic membrane. Its major components include neurotransmitter receptors and the proteins that spatially and functionally organize them such as anchoring and scaffolding molecules, signaling enzymes and cytoskeletal components.
Identifier: GO:0099572
Parent terms: is a organelle; part of postsynapse
Child terms with annotated genes: postsynaptic density (33); muscle cell postsynaptic specialization (13); postsynaptic specialization membrane (22)
Aspect: cellular component
Evidence codes: IBA biological aspect of ancestor

Genes annotated directly (2):
- cin (cinnamon): is active in, IBA
- vlc (vulcan): is active in, IBA

Further genes annotated to more specific terms (41):
- Cals (Calsyntenin)
- CaMKII (Calcium/calmodulin-dependent protein kinase II)
- CG5087 (uncharacterized protein)
- Cln7 (Cln7)
- clumsy (clumsy)
- dlg1 (discs large 1)
- eIF4E1 (eukaryotic translation initiation factor 4E1)
- Fas2 (Fasciclin 2)
- GluRIA (Glutamate receptor IA)
- GluRIB (Glutamate receptor IB)
- GluRIIA (Glutamate receptor IIA)
- GluRIIB (Glutamate receptor IIB)
- GluRIIC (Glutamate receptor IIC)
- GluRIID (Glutamate receptor IID)
- GluRIIE (Glutamate receptor IIE)
- Grik (grik)
- homer (homer)
- hts (hu li tai shao)
- inaE (inactivation no afterpotential E)
- Ir21a (Ionotropic receptor 21a)
- Ir64a (Ionotropic receptor 64a)
- Ir75d (Ionotropic receptor 75d)
- Ir76b (Ionotropic receptor 76b)
- Ir8a (Ionotropic receptor 8a)
- Ir93a (Ionotropic receptor 93a)
- KaiR1D (Kainate-type ionotropic glutamate receptor subunit 1D)
- Magi (magi)
- nAChRalpha7 (nicotinic Acetylcholine Receptor alpha7)
- Neto (Neuropilin and tolloid-like)
- Nmdar1 (NMDA receptor 1)
- Nmdar2 (NMDA receptor 2)
- Pak (p21-activated kinase)
- par-6 (par-6)
- PICK1 (Protein interacting with C kinase 1)
- Prosap (prosap)
- pum (pumilio)
- RhoGAP1A (Rho GTPase activating protein at 1A)
- RtGEF (Rho-type guanine nucleotide exchange factor)
- scrib (scribble)
- siz (schizo)
- Spn (Spinophilin)
